Organism: Homo sapiens
Source: GTRD 20.06 (part 4 of 4)
Method: at least one ChIP-seq meta-cluster of the factor in the promoter, -1000 to +100 bp from the transcription start site

Bound genes, continued:
RFX1, RFX3, RFX5, RFX5-AS1, RFXANK, RFXAP, RGL1, RGL2, RGL3, RGMB, RGMB-AS1, RGN, RGP1, RGPD8, RGS12, RGS14, RGS19, RGS2, RGS20, RGS3, RGS4, RGS5, RGS9, RGSL1, RHBDD2,
RHBDD3, RHBDF1, RHBDF2, RHCE, RHCG, RHEX, RHOA, RHOB, RHOBTB2-AS1, RHOC, RHOF, RHOG, RHOJ, RHOQ, RHOT1, RHOT2, RHOU, RHPN1, RHPN2, RIBC2, RIC1, RIC8A, RICTOR, RIF1, RIGI,
RILP, RIMS3, RIN1, RING1, RINT1, RIOK1, RIOK3, RIOX1, RIPK1, RIPK2, RIPK4, RLF, RLIG1, RMC1, RMDN1, RMDN2, RMDN3, RMI2, RMND1, RMND5A, RMND5B, RMP24, RMP64, RMRP, RN7SK,
RN7SKP152, RN7SKP175, RN7SKP92, RN7SL1, RN7SL132P, RN7SL160P, RN7SL181P, RN7SL2, RN7SL3, RN7SL346P, RN7SL356P, RN7SL382P, RN7SL429P, RN7SL444P, RN7SL521P, RN7SL525P, RN7SL621P, RN7SL633P, RN7SL688P, RN7SL736P, RN7SL784P, RN7SL82P, RN7SL832P, RNA5S11, RNA5S17,
RNA5SP146, RNA5SP155, RNA5SP158, RNA5SP18, RNA5SP19, RNA5SP21, RNA5SP221, RNA5SP283, RNA5SP362, RNA5SP456, RNA5SP477, RNA5SP60, RNASE11, RNASE4, RNASEH1, RNASEH1-DT, RNASEH2A, RNASEK, RNASEK-C17orf49, RNASET2, RND1, RND2, RND3, RNF103, RNF103-CHMP3,
RNF11, RNF111, RNF113A, RNF114, RNF122, RNF123, RNF128, RNF130, RNF139, RNF139-DT, RNF14, RNF144A, RNF144B, RNF145, RNF146, RNF149, RNF150, RNF157-AS1, RNF166, RNF168, RNF169, RNF181, RNF185, RNF187, RNF19A,
RNF19B, RNF2, RNF20, RNF207, RNF213-AS1, RNF215, RNF216, RNF216P1, RNF220, RNF227, RNF25, RNF26, RNF34, RNF38, RNF39, RNF4, RNF41, RNF43, RNF44, RNF6, RNF7, RNF8, RNFT2, RNGTT, RNMT,
RNPEP, RNPEPL1, RNPS1, RNU1-1, RNU1-38P, RNU1-6P, RNU1-8P, RNU12, RNU2-17P, RNU2-2, RNU2-63P, RNU4-1, RNU4-2, RNU4ATAC, RNU5A-1, RNU5A-8P, RNU5B-1, RNU5D-1, RNU5E-1, RNU5E-4P, RNU5F-1, RNU6-1, RNU6-1236P, RNU6-1273P, RNU6-1299P,
RNU6-1309P, RNU6-189P, RNU6-2, RNU6-317P, RNU6-323P, RNU6-409P, RNU6-433P, RNU6-678P, RNU6-728P, RNU6-8, RNU6-883P, RNU6-9, RNU6-927P, RNU6ATAC, RNU7-1, RNU7-160P, RNU7-27P, RNVU1-14, RNVU1-15, RNVU1-19, RNVU1-26, RNVU1-27, RNVU1-28, RNVU1-2A, RNVU1-31,
RNVU1-4, RNVU1-6, RNVU1-7, RNY1, RNY3, RNY4P10, RO60, ROBO1, ROBO3, ROCK1P1, ROGDI, ROM1, ROMO1, ROR1, ROR2, RORA-AS1, RP2, RP9, RP9P, RPA2, RPA3, RPAP1, RPAP2, RPAP3, RPE,
RPEL1, RPF2, RPGR, RPGRIP1, RPGRIP1L, RPH3A, RPH3AL, RPL10, RPL10A, RPL11, RPL12, RPL13, RPL13A, RPL13P5, RPL14, RPL15, RPL18A, RPL19, RPL21, RPL21P25, RPL21P42, RPL22, RPL22L1, RPL23, RPL23AP21,
RPL23AP7, RPL23AP80, RPL23AP82, RPL24, RPL26L1, RPL26L1-AS1, RPL27, RPL27A, RPL28, RPL29, RPL30P9, RPL31, RPL32, RPL32P27, RPL34, RPL34-DT, RPL35, RPL36, RPL36A, RPL36A-HNRNPH2, RPL37, RPL37A, RPL37A-DT, RPL38, RPL39,
RPL41, RPL4P6, RPL5, RPL6, RPL7, RPL7A, RPL7L1, RPL9, RPL9P14, RPLP0, RPLP0P12, RPLP0P2, RPLP1, RPLP2, RPN1, RPN2, RPP14, RPP21, RPP25L, RPP30, RPP38, RPP38-DT, RPP40, RPPH1, RPRD1A,
RPRD1B, RPRD2, RPRM, RPS10, RPS10-NUDT3, RPS11, RPS12, RPS13, RPS14, RPS15, RPS15A, RPS15P9, RPS17, RPS18, RPS19, RPS20, RPS20P28, RPS20P29, RPS21, RPS21-DT, RPS23, RPS24, RPS26, RPS27A, RPS27L,
RPS28, RPS29, RPS2P46, RPS3, RPS4X, RPS4Y1, RPS6, RPS6KA1, RPS6KA4, RPS6KB1, RPS6KB2, RPS6KL1, RPS6P17, RPS7, RPS8, RPS9, RPSA, RPSAP31, RPTOR, RPUSD1, RPUSD2, RPUSD4, RRAD, RRAGA, RRAGC,
RRAGC-DT, RRAS, RRAS2, RRBP1, RRM1, RRM2, RRM2B, RRN3, RRN3P3, RRP1, RRP12, RRP15, RRP1B, RRP36, RRP7A, RRP7BP, RRP8, RRP9, RRS1, RRS1-DT, RSAD1, RSAD2, RSF1, RSL1D1, RSL24D1,
RSPH3, RSRC1, RSRP1, RSU1, RTBDN, RTBDN-AS1, RTCA, RTEL1, RTEL1-TNFRSF6B, RTF2, RTKN, RTKN2, RTL9, RTN2, RTN4, RTN4IP1, RTN4R, RTN4RL1, RTN4RL2, RTRAF, RTTN, RUBCN, RUFY3, RUFY4, RUMY2,
RUMY4, RUNDC1, RUNX2, RUSC1, RUSC1-AS1, RUSC2, RUSF1, RUSF1-DT, RUVBL1, RWDD1, RWDD2A, RWDD2B, RWDD3, RWDD3-DT, RWDD4, RXFP4, RXRA, RXRB, RYK, S100A1, S100A10, S100A11, S100A13, S100A16, S100A2,
S100P, S100PBP, S1PR2, SAAL1, SAC3D1, SACK1D, SACK1H, SACM1L, SAE1, SAFB, SAGE1, SAMD10, SAMD11, SAMD14, SAMD4A, SAMD4B, SAMM50, SANBR, SAP130, SAP30, SAP30-DT, SAP30BP, SAPCD2, SAR1A, SAR1B,
SARAF, SARDH, SARS1, SARS2, SART1, SASH1, SASS6, SAT1, SAT1-DT, SAT2, SATB1, SATB2, SATL1, SAV1, SAXO1, SAXO2, SAYSD1, SBDS, SBDSP1, SBF2, SBK2, SBNO1, SBNO1-AS1, SC5D, SCAANT1,
SCAF11, SCAF4, SCAF8, SCAI, SCAMP1, SCAMP1-AS1, SCAMP3, SCAMP5, SCAND1, SCAND3, SCAND3-AS1, SCAP, SCAPER, SCARA3, SCARB1, SCARNA13, SCARNA16, SCARNA17, SCARNA2, SCFD1, SCFD2, SCG2, SCG3, SCGB1C2, SCGN,
SCIRT, SCLT1, SCLY, SCMH1, SCMH1-DT, SCML1, SCN1A, SCN2A, SCN3A, SCN4B, SCN8A, SCN9A, SCNN1A, SCNN1D, SCNN1G, SCO1, SCP2, SCRIB, SCRN2, SCRT1, SCTR-AS1, SCYL1, SCYL2, SCYL3, SDAD1,
SDAD1P1, SDC1, SDC2, SDC4, SDCBP, SDCBP2, SDCCAG8, SDE2, SDF2, SDF4, SDHAF2, SDHAF3, SDHAP2, SDHAP3, SDHAP4, SDHC, SDK1, SDK1-AS1, SDK2, SEC11A, SEC13, SEC14L1, SEC14L5, SEC16A, SEC22A,
SEC22C, SEC23A, SEC23A-AS1, SEC23B, SEC23IP, SEC24B, SEC24B-AS1, SEC61A1, SEC61B, SEC61G, SEC61G-DT, SEC62, SEC63, SECISBP2L, SECTM1, SEH1L, SEL1L3, SELENOH, SELENOM, SELENOO, SELENOW, SELL, SEM1, SEMA3B, SEMA3C,
SEMA3D, SEMA3F, SEMA3G, SEMA4B, SEMA4C, SEMA4G, SEMA5B, SEMA6A, SEMA7A, SENP1, SENP3, SENP7, SEPHS1, SEPSECS, SEPTIN10, SEPTIN11, SEPTIN2, SEPTIN4-AS1, SEPTIN5, SEPTIN7P13, SEPTIN7P2, SEPTIN7P9, SEPTIN8, SEPTIN9, SERAC1,
SERF2, SERGEF, SERINC4, SERP1, SERPINA11, SERPINA7, SERPINB1, SERPINB6, SERPINB8, SERPIND1, SERPINE1, SERPINE2, SERPINF1, SERPINF2, SERPINH1, SERTAD2, SERTAD3, SERTAD3-AS1, SESN1, SETBP1, SETD1A, SETD1B, SETD2, SETD3, SETD6,
SETD9, SETDB2, SETMAR, SETX, SEZ6, SEZ6L, SEZ6L2, SF1, SF3A1, SF3A2, SF3A3, SF3B1, SF3B2, SF3B3, SF3B4, SF3B5, SF3B6, SFI1, SFPQ, SFR1, SFRP4, SFSWAP, SFT2D1, SFT2D2, SFT2D3,
SFXN1, SFXN2, SFXN3, SFXN5, SGCB, SGCE, SGF29, SGK1, SGK2, SGK3, SGMS1, SGMS2, SGO1, SGO2, SGPL1, SGSH, SGSM3, SGTA, SGTB, SH2B1, SH2B2, SH2B3, SH2D2A, SH2D3C, SH2D5,
SH2D6, SH3BGRL, SH3BP1, SH3BP2, SH3BP4, SH3BP5L, SH3D19, SH3GL1, SH3GLB1, SH3GLB2, SH3KBP1, SH3PXD2A, SH3PXD2B, SH3RF1, SH3RF2, SH3TC1, SH3YL1, SHANK2, SHB, SHBG, SHC1, SHCBP1, SHF, SHH, SHISA5,
SHLD2, SHLD3, SHMT1, SHOC1, SHOC2, SHOX2, SHQ1, SHROOM1, SHTN1, SIAE, SIAH1, SIAH2, SIDT2, SIGIRR, SIGMAR1, SIK2, SIK3, SIKE1, SIL1, SIMC1, SIN3B, SINHCAF, SIPA1L1, SIRAL1, SIRAL2,
SIRT1, SIRT2, SIRT3, SIRT4, SIRT6, SIRT7, SIX4, SIX5, SKA3, SKI, SKIC2, SKIC3, SKIC8, SKIDA1, SKOR1-AS1, SKP1, SKP2, SLBP, SLC10A7, SLC11A2, SLC12A1, SLC12A4, SLC12A5-AS1, SLC12A7, SLC12A9,
SLC13A3, SLC13A5, SLC14A2, SLC16A10, SLC16A13, SLC16A3, SLC16A5, SLC17A6, SLC17A7, SLC17A9, SLC18B1, SLC19A1, SLC19A2, SLC1A5, SLC20A1, SLC20A2, SLC22A10, SLC22A11, SLC22A14, SLC22A16, SLC22A23, SLC22A3, SLC22A31, SLC22A4, SLC22A5,
SLC22A9, SLC23A1, SLC23A2, SLC24A1, SLC24A3, SLC25A1, SLC25A10, SLC25A12, SLC25A15, SLC25A16, SLC25A17, SLC25A19, SLC25A20, SLC25A21, SLC25A22, SLC25A23, SLC25A25, SLC25A26, SLC25A28, SLC25A29, SLC25A3, SLC25A32, SLC25A33, SLC25A36, SLC25A37,
SLC25A39, SLC25A4, SLC25A40, SLC25A42, SLC25A44, SLC25A45, SLC25A48, SLC25A5, SLC25A5-AS1, SLC25A51, SLC26A1, SLC26A11, SLC27A1, SLC27A2, SLC27A3, SLC27A4, SLC27A5, SLC28A1, SLC28A2-AS1, SLC29A1, SLC29A3, SLC2A1, SLC2A1-DT, SLC2A10, SLC2A2,
SLC2A3, SLC2A4, SLC2A4RG, SLC2A8, SLC30A1, SLC30A10, SLC30A3, SLC30A6, SLC30A6-DT, SLC30A9, SLC31A1, SLC31A2, SLC33A1, SLC33A2, SLC34A1, SLC35A1, SLC35A2, SLC35A3, SLC35A5, SLC35B1, SLC35B2, SLC35B4, SLC35D1, SLC35D2, SLC35E1,
SLC35E2B, SLC35F1, SLC35F2, SLC35F5, SLC36A1, SLC36A3, SLC36A4, SLC37A2, SLC37A3, SLC37A4, SLC38A1, SLC38A10, SLC38A12, SLC38A2, SLC38A3, SLC38A4, SLC38A4-AS1, SLC38A5, SLC38A6, SLC38A7, SLC39A11, SLC39A13, SLC39A14, SLC39A3, SLC39A4,
SLC39A5, SLC39A6, SLC39A8, SLC39A9, SLC3A2, SLC41A2, SLC41A3, SLC41A3-AS1, SLC44A1, SLC44A2, SLC44A3, SLC44A3-AS1, SLC44A4, SLC45A4, SLC48A1, SLC4A11, SLC4A1AP, SLC4A2, SLC4A3, SLC4A7, SLC4A8, SLC4A8-AS1, SLC51B, SLC52A2, SLC5A10,
SLC5A11, SLC5A2, SLC5A3, SLC5A4-AS1, SLC5A6, SLC60A1, SLC60A2, SLC60A2-DT, SLC66A3, SLC67A1, SLC67A2, SLC68A1, SLC6A11, SLC6A12, SLC6A4, SLC6A6, SLC71A3P, SLC7A11, SLC7A2, SLC7A2-IT1, SLC7A6, SLC7A6OS, SLC7A7, SLC8A2, SLC8B1,
SLC9A1, SLC9A3-OT1, SLC9A5, SLC9A6, SLC9A7, SLC9A8, SLC9B1, SLC9B2, SLC9D1, SLCO2B1, SLCO3A1, SLCO4A1, SLCO4A1-AS1, SLF2, SLFN12, SLIRP, SLIT1, SLK, SLMAP, SLTM, SLU7, SLX4, SLX4IP, SLX9, SMAD1,
SMAD2, SMAD3, SMAD3-AS1, SMAD4, SMAD5, SMAD7, SMAD9, SMAGP, SMAP1, SMAP2, SMARCA1, SMARCA2, SMARCA4, SMARCAD1, SMARCAD1-DT, SMARCAL1, SMARCC1, SMARCC2, SMARCD1, SMARCD2, SMARCE1, SMC1B, SMC2, SMC3, SMC4,
SMCHD1, SMCO4, SMCR8, SMDT1, SMG1, SMG1P1, SMG1P3, SMG1P5, SMG5, SMG6, SMG7, SMG7-AS1, SMG8, SMIM10L1, SMIM12, SMIM13, SMIM14, SMIM14-DT, SMIM19, SMIM2-AS1, SMIM20, SMIM24, SMIM26, SMIM29, SMIM30,
SMIM5, SMIM7, SMLR1, SMN2, SMO, SMOX, SMPD2, SMPD3, SMPD4, SMPD4BP, SMS, SMTN, SMUG1, SMURF1, SMURF2, SMYD3, SMYD4, SNAP23, SNAP25-AS1, SNAP47, SNAP91, SNAPC3, SNAPC4, SNAPC5, SNAPIN,
SNF8, SNHG1, SNHG10, SNHG11, SNHG16, SNHG17, SNHG20, SNHG21, SNHG25, SNHG31, SNHG32, SNHG33, SNHG5, SNHG7, SNHG8, SNIP1, SNN, SNORA13, SNORA14B, SNORA17A, SNORA17B, SNORA21, SNORA24, SNORA26, SNORA48,
SNORA50C, SNORA57, SNORA63, SNORA73A, SNORA74C-1, SNORA74C-2, SNORA7A, SNORA84, SNORD101, SNORD104, SNORD118, SNORD12C, SNORD13, SNORD15A, SNORD25, SNORD26, SNORD27, SNORD32A, SNORD33, SNORD3J, SNORD45C, SNORD46, SNORD48, SNORD54, SNORD55,
SNORD59A, SNORD95, SNRNP200, SNRNP25, SNRNP27, SNRNP35, SNRNP40, SNRNP48, SNRPA1, SNRPA1-DT, SNRPB, SNRPB2, SNRPD1, SNRPD2, SNRPD3, SNRPE, SNRPF, SNRPF-DT, SNRPG, SNRPN, SNTB2, SNTG1, SNU13, SNUPN, SNURF,
SNW1, SNX1, SNX10, SNX10-AS1, SNX11, SNX12, SNX14, SNX15, SNX16, SNX17, SNX18, SNX19, SNX24, SNX25, SNX25P1, SNX27, SNX29, SNX3, SNX30, SNX30-DT, SNX33, SNX5, SNX6, SNX8, SNX9,
SOAT1, SOCS2, SOCS3, SOCS3-DT, SOCS4, SOCS6, SOCS7, SOD1, SORBS1, SORBS2, SORBS3, SORL1, SORL1-AS1, SORT1, SOS2, SOWAHB, SOWAHC, SOX13, SOX18, SOX2-OT, SOX5, SOX6, SOX9, SOX9-AS1, SP100,
SP140L, SP3, SP4, SP5, SP6, SP7, SPA17, SPACA5, SPACA6, SPACA9, SPAG1, SPAG16, SPAG4, SPAG7, SPAG8, SPAG9, SPART, SPAST, SPATA1, SPATA17, SPATA2, SPATA20, SPATA24, SPATA33, SPATA4,
SPATA41, SPATA6L, SPATA7, SPATS2, SPATS2L, SPC24, SPC25, SPCS1, SPCS2, SPCS3-AS1, SPDL1, SPECC1, SPECC1-DT, SPECC1L, SPECC1L-ADORA2A, SPEF1, SPEF2, SPEG, SPEN, SPEN-AS1, SPESP1, SPG11, SPHK1, SPICE1, SPIN1,
SPIN2B, SPIN3, SPINDOC, SPINT2, SPIRE1, SPIRE2, SPMIP4, SPMIP5, SPMIP6, SPNS1, SPOCD1, SPOCK1, SPON2, SPOP, SPOUT1, SPPL2A, SPPL2B, SPPL3, SPR, SPRED2, SPRY1, SPRY2, SPRY4, SPRYD4, SPRYD7,
SPSB3, SPTB, SPTBN1, SPTLC1, SPTLC3, SPTSSA, SPTY2D1, SQLE, SQLE-DT, SQSTM1, SRA1, SRARP, SRC, SRCAP, SRCIN1, SRD5A3, SRD5A3-AS1, SREK1IP1, SRF, SRFBP1, SRGAP1, SRGAP2B, SRGAP2C, SRP14, SRP14-DT,
SRP19, SRP54, SRP68, SRP72, SRP72P2, SRPK1, SRPK2, SRPRA, SRR, SRRD, SRRM3, SRRM5, SRRT, SRSF1, SRSF10, SRSF11, SRSF2, SRSF3, SRSF4, SRSF6, SRSF7, SRSF8, SRSF9, SRXN1, SS18,
SS18L1, SS18L2, SSB, SSBP1, SSBP3, SSBP4, SSH2, SSNA1, SSR2, SSRP1, SSTR5, SSTR5-AS1, SSU72, SSUH2, SSX2IP, ST13, ST3GAL4, ST3GAL5, ST3GAL6, ST6GAL1, ST6GALNAC2, ST6GALNAC4, ST6GALNAC6, ST7-OT4, ST7L,
ST8SIA1, STAG1, STAG1-DT, STAG2, STAG3, STAG3L3, STAG3L4, STAG3L5P, STAM, STAM-DT, STAM2, STAMBP, STAP2, STARD10, STARD3, STARD6, STARD7, STAT1, STAT2, STAT3, STAT4-AS1, STAT5B, STAT6, STAU1, STAU2,
STC2, STEAP1, STEAP2, STEAP2-AS1, STEEP1, STIL, STIM1, STIM1-AS1, STIM2, STIM2-AS1, STIP1, STK10, STK11, STK11IP, STK16, STK17A, STK17B, STK24, STK25, STK3, STK32C, STK33, STK36, STK4, STK4-DT,
STKLD1, STMN1, STMN3, STMP1, STN1, STOML1, STOML2, STON2, STOX1, STPG1, STPG2, STRAP, STRBP, STRIP1, STRN, STRN4, STT3B, STUB1, STUB1-DT, STUM, STX10, STX16, STX16-NPEPL1, STX17, STX18,
STX18-AS1, STX2, STX3, STX4, STX6, STX7, STX8, STXBP1, STXBP2, STXBP5L, STYK1, STYX, SUB1, SUCLA2, SUCLA2-AS1, SUCLG1, SUDS3, SUFU, SUGCT, SUGP1, SUGT1, SUGT1-DT, SUGT1P1, SUGT1P3, SUGT1P4-STRA6LP,
SUGT1P4-STRA6LP-CCDC180, SULF2, SULT1A1, SULT2A1, SULT6B1, SUMF2, SUMO1, SUMO2, SUMO3, SUN1, SUN2, SUN3, SUPT20H, SUPT3H, SUPT4H1, SUPT5H, SUPT6H, SUPT7L, SURF1, SURF2, SURF4, SURF6, SUSD1, SUSD2, SUSD6,
SUZ12, SVBP, SVIL, SVIL-AS1, SVIP, SVOP, SWAP70, SYAP1, SYBU, SYCE3, SYCP2, SYMPK, SYN1, SYN3, SYNCRIP, SYNDIG1L, SYNE1, SYNGAP1, SYNGR2, SYNGR4, SYNM, SYNRG, SYP, SYS1, SYS1-DBNDD2,
SYT17, SYT4, SYT7, SYT8, SYT9-AS1, SYTL1, SYTL3, SYVN1, SZRD1, TAB1, TAB2, TAB3, TACC1, TACC2, TACC3, TACO1, TACR1-AS1, TADA1, TADA2A, TAF1, TAF11, TAF12, TAF13, TAF1B, TAF1C,
TAF1D, TAF2, TAF3, TAF4, TAF5, TAF5L, TAF7, TAF8, TAF9, TAFA2, TAFA4, TAFA5, TAFAZZIN, TAGLN2, TALDO1, TAMM41, TAOK1, TAP1, TAP2, TAPBPL, TAPT1, TAPT1-AS1, TARBP2, TARS2, TAS1R1,
TASOR, TASOR2, TAT-AS1, TATDN1, TATDN2, TATDN3, TAX1BP1-AS1, TBC1D10A, TBC1D10B, TBC1D13, TBC1D14, TBC1D15, TBC1D16, TBC1D17, TBC1D19, TBC1D2, TBC1D20, TBC1D22A, TBC1D22B, TBC1D23, TBC1D2B, TBC1D31, TBC1D3P7, TBC1D4, TBC1D5,
TBC1D8, TBC1D8-AS1, TBC1D9, TBC1D9B, TBCB, TBCC, TBCCD1, TBCD, TBCEL, TBCK, TBK1, TBL1X, TBL1XR1, TBL2, TBL3, TBP, TBPL1, TBX1, TBX10, TBX2, TBX21, TBX3, TBX6, TBXAS1, TCAF1,
TCAF2, TCAM1P, TCEA1, TCEA2, TCEA3, TCEAL1, TCEAL8, TCEANC, TCEANC2, TCERG1, TCF12, TCF25, TCF3, TCF7, TCF7L1, TCF7L2, TCFL5, TCHP, TCIRG1, TCP1, TCP11L2, TCTA, TCTN1, TCTN3, TDG,
TDP2, TDRD10, TDRD3, TDRD7, TDRKH, TDRKH-AS1, TDRP, TEAD1, TEAD2, TEAD4, TEC, TECPR2, TEDC1, TEFM, TEKT1, TEKT4, TELO2, TEN1, TEN1-CDK3, TENT2, TENT4B, TENT5A, TEPSIN, TERF1, TERF2,
TESC, TESK1, TESMIN, TET1, TET3, TEX10, TEX14, TEX19, TEX2, TEX22, TEX261, TEX9, TF, TFAM, TFAP4, TFB1M, TFCP2, TFDP1, TFE3, TFEB, TFG, TFIP11, TFIP11-DT, TFPI, TFPT,
TFR2, TFRC, TGDS, TGFA, TGFB1, TGFBI, TGFBR1, TGFBR3, TGFBRAP1, TGIF1, TGIF2, TGIF2-RAB5IF, TGM2, TGOLN2, TGS1, THADA, THAP1, THAP11, THAP12, THAP2, THAP3, THAP4, THAP5, THAP6, THAP8,
THBS4-AS1, THEM4, THOC2, THOC3, THOC5, THOC6, THOP1, THSD4, THTPA, THUMPD1, THUMPD3-AS1, THYN1, TIA1, TIAL1, TICAM1, TIFA, TIGAR, TIGD1, TIGD2, TIGD5, TIGD6, TIGIT, TIMCC, TIMM10, TIMM22,
TIMM23, TIMM23B, TIMM29, TIMM44, TIMM50, TIPARP, TIPE1, TIPE2, TIPIN, TIPRL, TIRAP, TJAP1, TJP1, TJP3, TK1, TK2, TKFC, TKT, TLCD1, TLCD2, TLCD3B, TLCD4, TLCD4-RWDD3, TLDC2, TLE1,
TLE1-DT, TLE3, TLE5, TLE6, TLK2, TLL2, TLN1, TLR3, TM2D1, TM2D3, TM4SF19-AS1, TM4SF5, TM7SF2, TM7SF3, TM9SF1, TM9SF2, TMA16, TMA7, TMBIM1, TMBIM4, TMBIM6, TMC4, TMC6, TMC7, TMC8,
TMCC1, TMCC1-DT, TMCC2, TMCC3, TMCO1, TMCO4, TMED1, TMED10, TMED2, TMED3, TMED4, TMED5, TMED7, TMED7-TICAM2, TMEFF1, TMEM101, TMEM105, TMEM106A, TMEM106B, TMEM106C, TMEM107, TMEM108, TMEM114, TMEM120B, TMEM121,
TMEM123, TMEM127, TMEM129, TMEM131, TMEM132A, TMEM132B, TMEM134, TMEM135, TMEM139, TMEM141, TMEM143, TMEM144, TMEM147, TMEM147-AS1, TMEM14A, TMEM14B, TMEM14B-DT, TMEM14C, TMEM150A, TMEM150B, TMEM161A, TMEM161B, TMEM161B-DT, TMEM165, TMEM167A,
TMEM167B, TMEM167B-DT, TMEM169, TMEM170A, TMEM170B, TMEM175, TMEM177, TMEM179, TMEM179B, TMEM18, TMEM18-DT, TMEM181, TMEM182, TMEM183A, TMEM184A, TMEM184C, TMEM186, TMEM191A, TMEM191B, TMEM198, TMEM201, TMEM203, TMEM208, TMEM209, TMEM214,
TMEM216, TMEM217, TMEM221, TMEM222, TMEM223, TMEM230, TMEM234, TMEM237, TMEM242, TMEM243, TMEM248, TMEM25, TMEM253, TMEM256, TMEM259, TMEM260, TMEM263, TMEM263-DT, TMEM266, TMEM267, TMEM268, TMEM272, TMEM33, TMEM35B, TMEM37,
TMEM38A, TMEM39A, TMEM39B, TMEM41A, TMEM42, TMEM45A, TMEM50A, TMEM50B, TMEM59, TMEM60, TMEM62, TMEM63A, TMEM63B, TMEM64, TMEM65, TMEM67, TMEM68, TMEM69, TMEM70, TMEM72-AS1, TMEM74B, TMEM79, TMEM80, TMEM82, TMEM87B,
TMEM91, TMEM94, TMEM98, TMF1, TMLHE, TMOD3, TMPO, TMPO-AS1, TMPOP2, TMPPE, TMPRSS3, TMSB10, TMSB4XP4, TMT1A, TMT1B, TMTC2, TMTC4, TMUB1, TMUB2, TMX1, TMX3, TMX4, TNFAIP2, TNFAIP3, TNFAIP8,
TNFRSF10C, TNFRSF10D, TNFRSF12A, TNFRSF14, TNFRSF21, TNFRSF8, TNFSF10, TNFSF12, TNFSF12-TNFSF13, TNFSF13, TNFSF4, TNFSF9, TNIP1, TNIP2, TNK1, TNK2, TNNC1, TNNT1, TNPO1, TNPO2, TNRC18, TNRC6A, TNRC6B, TNRC6C, TNRC6C-AS1,
TNS1, TNS2, TNS3, TOB2, TOGARAM1, TOGARAM2, TOLLIP, TOLLIP-DT, TOM1L1, TOM1L2, TOMM20, TOMM20L, TOMM22, TOMM34, TOMM40, TOMM40L, TOMM5, TOMM6, TOMM7, TOMM70, TONSL, TOP1, TOP1MT, TOP2B, TOP3A,
TOP3B, TOPBP1, TOPORS, TOR1A, TOR1AIP2, TOR1B, TOR2A, TOR4A, TOX, TOX-DT, TOX3, TOX4, TP53, TP53BP2, TP53I11, TP53I13, TP53I3, TP53INP1, TP53TG1, TPCN1, TPD52, TPD52L1, TPD52L2, TPGS1, TPGS2,
TPH2, TPI1, TPK1, TPM1, TPM2, TPM3, TPM4, TPMT, TPP1, TPP2, TPR, TPRA1, TPRKB, TPRN, TPST1, TPT1, TPTE2-AS1, TRA2A, TRA2B, TRABD-AS1, TRABD2B, TRADD, TRAF1, TRAF2, TRAF3IP2-AS1,
TRAF6, TRAF7, TRAIP, TRAM1, TRAM2, TRAM2-AS1, TRAPPC10, TRAPPC11, TRAPPC12, TRAPPC13, TRAPPC2, TRAPPC2B, TRAPPC2L, TRAPPC3, TRAPPC5, TRAPPC6B, TRAPPC8, TRAPPC9, TRAV13-1, TRAV2, TRAV3, TRAV41, TRAV5, TRAV8-3, TRAV8-6,
TRBV14, TRBV20-1, TRBV29OR9-2, TRBV8-1, TRDMT1, TREX1, TRG-AS1, TRGV1, TRGV2, TRGV3, TRGV4, TRGV5P, TRGV7, TRIAP1, TRIB1, TRIB2, TRIB3, TRIM11, TRIM13, TRIM15, TRIM16, TRIM16L, TRIM17, TRIM2, TRIM23,
TRIM24, TRIM26, TRIM27, TRIM28, TRIM33, TRIM36, TRIM37, TRIM39, TRIM4, TRIM41, TRIM45, TRIM46, TRIM47, TRIM5, TRIM50, TRIM52, TRIM65, TRIM67, TRIM69, TRIM7, TRIM74, TRIM8, TRIM9, TRIO, TRIP10,
TRIP11, TRIP12, TRIP13, TRIP4, TRIR, TRIT1, TRMT1, TRMT10C, TRMT11, TRMT112, TRMT13, TRMT2A, TRMT2B, TRMT44, TRMT5, TRMT6, TRMT61A, TRMT61B, TRNAU1AP, TRNP1, TRO, TRPC1, TRPC4AP, TRPT1, TRPV2,
TRPV3, TRPV4, TRUB1, TRUB2, TSACC, TSC1, TSC22D2, TSEN34, TSEN54, TSFM, TSGA10, TSHR, TSHZ1, TSLIG2, TSLIG3B, TSLIG3C, TSN, TSNARE1, TSNAX, TSNAX-DISC1, TSNAX-DT, TSNAXIP1, TSPAN10, TSPAN12, TSPAN17,
TSPAN3, TSPAN31, TSPAN4, TSPAN6, TSPAN8, TSPEAR-AS1, TSPOAP1, TSPYL2, TSR1, TSR2, TSSC4, TSSK3, TSSK6, TST, TSTD3, TTC1, TTC13, TTC19, TTC21A, TTC21B, TTC22, TTC23, TTC24, TTC27, TTC28,
TTC3, TTC31, TTC33, TTC34, TTC36-AS1, TTC38, TTC39A, TTC39B, TTC39C-AS1, TTC4, TTC5, TTC6, TTC7A, TTF1, TTI2, TTL, TTLL1, TTLL11, TTLL12, TTLL13, TTLL4, TTLL6, TTPAL, TTR, TTTY14,
TUBA1B, TUBA3FP, TUBA4A, TUBA8, TUBB, TUBB2A, TUBB2B, TUBB3, TUBB8, TUBB8P1, TUBD1, TUBG1, TUBGCP3, TUBGCP5, TUBGCP6, TUFM, TUFT1, TUG1, TULP4, TUT1, TUT7, TVP23B, TVP23C, TVP23C-CDRT4, TWNK,
TXNDC11, TXNDC12, TXNDC15, TXNDC5, TXNDC9, TXNIP, TXNL1, TXNL4A, TXNL4B, TXNRD1, TXNRD2, TYMS, TYRO3, TYSND1, TYW1, TYW1B, TYW2, TYW3, TYW5, TZMP1, U2AF1, U2AF1L4, U2AF2, U2SURP, U2SURP-AS1,
U47924.2, U8, UACA, UAP1, UBA1, UBA2, UBA3, UBA5, UBA52, UBA6, UBA6-DT, UBA7, UBAC1, UBAC2-AS1, UBALD1, UBAP1, UBAP1L, UBAP2L, UBASH3B, UBB, UBC, UBE2A, UBE2B, UBE2C, UBE2D2,
UBE2D3, UBE2E1, UBE2E3, UBE2F, UBE2F-SCLY, UBE2G1, UBE2G2, UBE2H, UBE2I, UBE2J1, UBE2J2, UBE2L6, UBE2N, UBE2Q1, UBE2Q2P11, UBE2Q2P12, UBE2Q2P6, UBE2Q2P7, UBE2S, UBE2T, UBE2V1, UBE2V1P4, UBE2V2, UBE2W, UBE2Z,
UBE3A, UBE3B, UBE3C, UBE3D, UBE4A, UBE4B, UBFD1, UBIAD1, UBL5, UBL7, UBL7-DT, UBN2, UBQLN1, UBQLN1-AS1, UBR1, UBR3, UBR4, UBR5, UBR7, UBTD1, UBTF, UBXN1, UBXN2A, UBXN2B, UBXN4,
UBXN8, UCHL3, UCHL5, UCK1, UCP2, UEVLD, UFC1, UFD1-AS1, UFL1, UFSP1, UFSP2, UGCG, UGDH, UGDH-AS1, UGGT1, UGGT2, UGP2, UGT2A3, UHMK1, UHRF2, UICLM, UIMC1, ULK3, ULK4, UMAD1,
UMODL1, UMPS, UNC119, UNC119B, UNC13A, UNC13B, UNC13D, UNC45A, UNC50, UNC5CL, UNC80, UNC93B1, UNK, UNKL, UNKL-AS1, UPF1, UPF2, UPF3A, UPK2, UPP1, UPP2, UPRT, UQCC1, UQCC2, UQCC4,
UQCC5, UQCC6, UQCR10, UQCRB, UQCRB-AS1, UQCRC1, UQCRC2, UQCRFS1-DT, UQCRH, UQCRQ, URB2, URI1, UROD, USB1, USF1, USF2, USF3, USH1G, USHBP1, USP10, USP11, USP12, USP13, USP14, USP15,
USP16, USP19, USP2, USP2-AS1, USP21, USP22, USP24, USP28, USP3, USP30, USP31, USP32, USP33, USP34, USP34-DT, USP35, USP36, USP39, USP4, USP40, USP42, USP43, USP45, USP46, USP46-DT,
USP47, USP48, USP5, USP53, USP54, USP6NL-AS1, USP7, USP7-AS1, USP8, USPL1, UTP11, UTP14A, UTP18, UTP23, UTP25, UTP3, UTP4, UTP6, UTRN, UTS2B, UVRAG, UVSSA, UXS1, UXT, VAC14,
VAMP1, VAMP2, VAMP3, VAMP4, VAMP8, VAPA, VAPB, VARS1, VARS2, VASP, VAV2, VAV3, VCP, VCPKMT, VDAC1, VDAC2, VEGFA, VEGFB, VESTAR, VEZF1, VGF, VGLL4, VHL, VIL1, VILL,
VIP, VIRMA, VIRMA-DT, VKORC1, VMA12, VMA22, VMAC, VMP1, VNN3P, VPS11, VPS13A, VPS13B, VPS13B-DT, VPS13C, VPS13D, VPS16, VPS18, VPS25, VPS26B, VPS26C, VPS28, VPS29, VPS33A, VPS33B, VPS33B-DT,
VPS35, VPS35L, VPS36, VPS37A, VPS37C, VPS37D, VPS39, VPS45, VPS4A, VPS50, VPS51, VPS52, VPS53, VPS72, VPS8, VPS9D1, VRK1, VRK2, VRK3, VRTN, VSIG1, VSIG10, VSIG10L, VSIR, VSNL1,
VSTM2A, VTA1, VTI1A, VTI1B, VTRNA1-1, VTRNA1-2, VTRNA1-3, VWA1, VWA2, VWA5A, VWA7, VWA8, VWA8-AS1, VWC2L, VWCE, VXN, WAC, WARS2, WASH2P, WASHC2A, WASHC2C, WASHC2FP, WASHC3, WASHC4, WASHC5,
WASL, WASL-DT, WBP1, WBP11, WDFY2, WDHD1, WDR1, WDR11, WDR11-DT, WDR12, WDR18, WDR24, WDR26, WDR27, WDR3, WDR31, WDR33, WDR36, WDR37, WDR38, WDR4, WDR43, WDR45, WDR45B, WDR53,
WDR55, WDR59, WDR5B, WDR5B-DT, WDR6, WDR62, WDR7, WDR70, WDR74, WDR76, WDR77, WDR82, WDR83, WDR83OS, WDR89, WDR90, WDR91, WDR93, WEE1, WEE2-AS1, WFDC10A, WFDC3, WHRN, WHSC1L2P, WIPF2,
WIZ, WNK1, WNK2, WNT1, WNT10A, WNT2B, WNT7A, WNT9B, WRAP53, WRAP73, WRNIP1, WSB1, WSB2, WSCD1, WSCD2, WT1-AS, WTAPP1, WTIP, WWC1, WWC2, WWC2-AS2, WWP1, WWTR1, WWTR1-AS1, XBP1,
XKR4-AS1, XKR9, XPC, XPNPEP1, XPNPEP3, XPO1, XPO4, XPO5, XPO6, XPO7, XPOTP1, XRCC1, XRCC2, XRCC3, XRCC4, XRCC5, XRCC6, XRN1, XRN2, XRRA1, XTBD1, XXYLT1, XYLB, YAE1, YAE1-DT,
YAF2, YAP1, YAP1-DT, YARS1, YARS2, YBEY, YBX1, YBX3, YDJC, YEATS4, YES1, YIF1A, YIPF2, YIPF3, YIPF4, YIPF6, YIPF7, YJU2, YJU2B, YKT6, YLPM1, YME1L1, YPEL1, YPEL3, YPEL3-DT,
YPEL5, YRDC, YTHDC1, YTHDC2, YTHDF1, YTHDF2, YTHDF3, YWHAB, YWHAE, YWHAG, YWHAH, YWHAQ, YWHAZ, YY1, Y_RNA, Z82214.1, Z82244.2, Z93241.1, Z93930.2, Z93930.3, Z94721.1, Z95114.4, Z97205.1, Z97653.1, Z99572.1,
ZAP70, ZAR1L, ZBBX, ZBED11, ZBED3-AS1, ZBED4, ZBED6, ZBED8, ZBED8L, ZBTB10, ZBTB11, ZBTB12, ZBTB20, ZBTB21, ZBTB24, ZBTB26, ZBTB33, ZBTB34, ZBTB35, ZBTB38, ZBTB39, ZBTB4, ZBTB40, ZBTB41, ZBTB43,
ZBTB45, ZBTB47, ZBTB48, ZBTB49, ZBTB5, ZBTB7B, ZBTB9, ZC2HC1A, ZC2HC1C, ZC3H10, ZC3H11A, ZC3H12A, ZC3H12C, ZC3H13, ZC3H14, ZC3H15, ZC3H18, ZC3H3, ZC3H6, ZC3H7A, ZC3H7B, ZC3HAV1L, ZC3HC1, ZC4H2, ZCCHC10,
ZCCHC12, ZCCHC17, ZCCHC2, ZCCHC24, ZCCHC4, ZCCHC9, ZCWPW1, ZDBF2, ZDHHC1, ZDHHC12, ZDHHC16, ZDHHC18, ZDHHC19, ZDHHC2, ZDHHC21, ZDHHC22, ZDHHC3, ZDHHC6, ZDHHC7, ZDHHC8, ZDHHC8BP, ZDHHC9, ZEB1, ZEB1-AS1, ZER1,
ZFAND1, ZFAND2B, ZFAND3, ZFAND3-DT, ZFAND4, ZFAND5, ZFAND6, ZFAS1, ZFC3H1, ZFHX2, ZFP1, ZFP2, ZFP30, ZFP36, ZFP36L1, ZFP37, ZFP41, ZFP62, ZFP64, ZFP69B, ZFP82, ZFP90, ZFPL1, ZFPM1, ZFR,
ZFR2, ZFTA, ZFTRAF1, ZFX, ZFX-AS1, ZFY, ZFYVE21, ZFYVE26, ZFYVE27, ZFYVE28, ZFYVE9, ZGPAT, ZGRF1, ZHX2, ZHX3, ZIM2, ZKSCAN1, ZKSCAN2, ZKSCAN2-DT, ZKSCAN3, ZKSCAN4, ZKSCAN7, ZKSCAN8, ZMAT5, ZMIZ1,
ZMIZ1-AS1, ZMIZ2, ZMPSTE24, ZMYM1, ZMYM2, ZMYM4, ZMYM5, ZMYND11, ZMYND12, ZMYND8, ZNF100, ZNF101, ZNF106, ZNF107, ZNF112, ZNF114, ZNF12, ZNF121, ZNF136, ZNF142, ZNF143, ZNF143-AS1, ZNF148, ZNF16, ZNF160,
ZNF165, ZNF169, ZNF17, ZNF174, ZNF175, ZNF180, ZNF182, ZNF184, ZNF185, ZNF189, ZNF19, ZNF195, ZNF2, ZNF20, ZNF200, ZNF202, ZNF205, ZNF207, ZNF211, ZNF212, ZNF213, ZNF213-AS1, ZNF217, ZNF221, ZNF224,
ZNF225, ZNF225-AS1, ZNF226, ZNF227, ZNF23, ZNF230, ZNF230-DT, ZNF234, ZNF235, ZNF236, ZNF24, ZNF25, ZNF25-DT, ZNF250, ZNF251, ZNF253, ZNF256, ZNF26, ZNF263, ZNF266, ZNF267, ZNF268, ZNF274, ZNF276, ZNF28,
ZNF280B, ZNF280C, ZNF280D, ZNF281, ZNF282, ZNF284, ZNF286A, ZNF292, ZNF296, ZNF3, ZNF30, ZNF304, ZNF317, ZNF319, ZNF321P, ZNF324B, ZNF329, ZNF331, ZNF337, ZNF34, ZNF341, ZNF341-AS1, ZNF343, ZNF346, ZNF350,
ZNF354A, ZNF354B, ZNF358, ZNF385A, ZNF385C, ZNF391, ZNF395, ZNF397, ZNF398, ZNF408, ZNF41, ZNF414, ZNF415, ZNF416, ZNF417, ZNF419, ZNF420, ZNF423, ZNF425, ZNF426, ZNF426-DT, ZNF431, ZNF432, ZNF433, ZNF433-AS1,
ZNF438, ZNF439, ZNF440, ZNF441, ZNF442, ZNF445, ZNF45, ZNF451, ZNF461, ZNF468, ZNF473, ZNF480, ZNF484, ZNF486, ZNF490, ZNF491, ZNF493, ZNF496, ZNF500, ZNF501, ZNF503, ZNF503-AS1, ZNF503-AS2, ZNF510, ZNF511,
ZNF512, ZNF514, ZNF518A, ZNF525, ZNF526, ZNF527, ZNF528, ZNF528-AS1, ZNF529, ZNF529-AS1, ZNF536, ZNF541, ZNF542P, ZNF543, ZNF544, ZNF547, ZNF548, ZNF549, ZNF552, ZNF554, ZNF555, ZNF556, ZNF557, ZNF558, ZNF561,
ZNF561-AS1, ZNF563, ZNF567, ZNF569, ZNF570, ZNF572, ZNF574, ZNF576, ZNF579, ZNF580, ZNF581, ZNF582, ZNF582-DT, ZNF583, ZNF584, ZNF585A, ZNF587, ZNF587B, ZNF589, ZNF592, ZNF593, ZNF594, ZNF594-DT, ZNF596, ZNF597,
ZNF600, ZNF605, ZNF606, ZNF606-AS1, ZNF607, ZNF609, ZNF610, ZNF614, ZNF615, ZNF616, ZNF619, ZNF620, ZNF621, ZNF622, ZNF623, ZNF624, ZNF625, ZNF627, ZNF628, ZNF629, ZNF638, ZNF639, ZNF641, ZNF644, ZNF646,
ZNF649, ZNF66, ZNF664, ZNF668, ZNF670, ZNF670-ZNF695, ZNF674, ZNF674-AS1, ZNF675, ZNF689, ZNF691, ZNF691-DT, ZNF695, ZNF696, ZNF697, ZNF699, ZNF7, ZNF704, ZNF706, ZNF709, ZNF71, ZNF714, ZNF721, ZNF724, ZNF74,
ZNF740, ZNF746, ZNF747, ZNF747-DT, ZNF763, ZNF764, ZNF767P, ZNF768, ZNF77, ZNF770, ZNF773, ZNF775, ZNF775-AS1, ZNF776, ZNF778, ZNF780B, ZNF781, ZNF782, ZNF783, ZNF784, ZNF786, ZNF789, ZNF791, ZNF799, ZNF8,
ZNF8-DT, ZNF8-ERVK3-1, ZNF805, ZNF808, ZNF813, ZNF821, ZNF827, ZNF830, ZNF833P, ZNF836, ZNF837, ZNF839, ZNF84, ZNF84-DT, ZNF843, ZNF852, ZNF862, ZNF865, ZNF875, ZNF878, ZNF892, ZNFX1, ZNG1A, ZNG1B, ZNG1E,
ZNG1F, ZNHIT1, ZNHIT2, ZNHIT3, ZNRF1, ZNRF2, ZNRF3, ZPR1, ZRANB3, ZSCAN10, ZSCAN12, ZSCAN16, ZSCAN16-AS1, ZSCAN2, ZSCAN21, ZSCAN22, ZSCAN25, ZSCAN29, ZSCAN31, ZSCAN32, ZSCAN5A, ZSCAN5A-AS1, ZSCAN9, ZSWIM3, ZSWIM4,
ZSWIM5, ZSWIM6, ZSWIM7, ZSWIM8, ZSWIM9, ZW10, ZXDC, ZYX, ZZEF1, ZZZ3

Factor: HMGXB4 (HMG-box containing 4)
